Gene list: gins
Species: Homo sapiens
Database: Harmonizome dataset GeneRIF Biological Term Annotations
Set type: biological term
Association: gene-biological term associations from literature-supported statements describing functions of genes
Measurement: association by literature curation

Genes (8):
CDC45, E2F1, ESR1, GINS1, GINS3, MCM2, MCM5, MCM7
